partial lipodystrophy
Mus musculus, Alliance of Genome Resources disease annotations

A lipodystrophy that is characterized by partial loss of adipose tissue.

Identifier: DOID:0080299
Synonyms: APLD; Barraquer-Simons Syndrome; Lipodystrophy, Cephalothoracic Type; partial lipodystrophy, acquired; progressive partial lipodystrophy
Parent terms: is a lipodystrophy
Child terms with annotated genes: familial partial lipodystrophy (12)
Evidence codes: IEA electronic annotation

Associated genes (1):
- Lmnb2 (lamin B2): implicated via orthology, IEA based on LMNB2 (Hsa)

Further genes annotated to more specific terms (11):
Lmnb1 Cidec Cav1 Plaat3 Lmna Lipe Plin1 Zmpste24 Notch3 Adra2a Pparg
